Organism: Mus musculus
Source: Enrichr library WikiPathways 2016
Set type: genes taking part in a curated pathway
Resource: http://www.wikipathways.org/index.php/Download_Pathways

Genes (39):
Cyp19a1, Cyp7b1, Cyp1a2, Por, Cyp7a1, Cyp4v3, CYP4F22, Cyp11b2, Cyp11a1, Cyp2r1, Cyp26a1, Cyb5b, Cyp46a1, Cyp4b1, Cyp2u1, CYP4F2, CYP21A2, Cyp2w1, Cyp39a1, Cyp2e1, Cyb5r4, Cyp27a1, Cyp4x1, Cyp26c1, Cyb5a,
Cyp1b1, Cyp20a1, Cyp27b1, Cyp2s1, CYP2F1, Cyp51, Cyb5r2, Cyp8b1, Cyp24a1, Cyp17a1, Cyp11b1, Cyp26b1, Cyb5r1, Cyp1a1

Set: Oxidation by Cytochrome P450 Mus musculus WP1274
